PMC2390572__F9
Homo sapiens, Harmonizome dataset PFOCR Pathway Figure Associations 2024

MCF10A Pathway 1 affected by TFIIS knockdown (Pathway Figure Optical Character Recognition, )

Study: PMC2390572
Link: https://pfocr.wikipathways.org/figures/PMC2390572__F9.html
Set type: pathway
Association: protein-pathway associations extracted from figures in published literature
Measurement: association by literature curation

Genes (20):
- ARID4A (AT-rich interaction domain 4A)
- BAMBI (BMP and activin membrane bound inhibitor)
- CTSW (cathepsin W)
- DDX18 (DEAD-box helicase 18)
- GPRC5A (G protein-coupled receptor class C group 5 member A)
- HMGN2 (high mobility group nucleosomal binding domain 2)
- IFIT3 (interferon induced protein with tetratricopeptide repeats 3)
- IL15 (interleukin 15)
- MYC (MYC proto-oncogene, bHLH transcription factor)
- NFIC (nuclear factor I C)
- NKX2-8 (NK2 homeobox 8)
- NPDC1 (neural proliferation, differentiation and control 1)
- PERP (p53 apoptosis effector related to PMP22)
- POLH (DNA polymerase eta)
- PPP1R15A (protein phosphatase 1 regulatory subunit 15A)
- RBBP7 (RB binding protein 7, chromatin remodeling factor)
- SS18 (SS18 subunit of BAF chromatin remodeling complex)
- TLE4 (TLE family member 4, transcriptional corepressor)
- TNPO2 (transportin 2)
- TP53 (tumor protein p53)
